Organism: Xenopus tropicalis
Source: Gene Ontology annotations
Aspect: molecular function
Evidence codes: IBA biological aspect of ancestor; IEA electronic annotation

Genes annotated directly (1):
- pmvk: enables, IEA; IBA

GO term: phosphomevalonate kinase activity
Catalysis of the reaction: (R)-5-phosphomevalonate + ATP = (R)-5-diphosphomevalonate + ADP + H+.
Identifier: GO:0004631
Parent terms: is a kinase activity; is a phosphotransferase activity, phosphate group as acceptor
